Organism: Mus musculus
Source: miEAA, GO Annotations indirect mature

microRNAs (19):
- mmu-miR-1952
- mmu-miR-9-5p
- mmu-let-7b-5p
- mmu-miR-17-5p
- mmu-miR-1192
- mmu-miR-19b-3p
- mmu-miR-301b-3p
- mmu-miR-3473a
- mmu-miR-26a-5p
- mmu-miR-882
- mmu-miR-340-5p
- mmu-miR-223-3p
- mmu-miR-495-3p
- mmu-miR-1943-5p
- mmu-miR-3065-5p
- mmu-miR-7b-5p
- mmu-miR-185-5p
- mmu-miR-204-5p
- mmu-miR-541-5p

microRNA set: regulation of autophagosome assembly (GO:2000785)
